Organism: Xenopus tropicalis
Source: Alliance of Genome Resources disease annotations
Evidence codes: IEA electronic annotation

Associated genes (1):
- tmem53 (transmembrane protein 53): implicated via orthology, IEA based on TMEM53 (Hsa), Tmem53 (Mmu)

Disease: craniotubular dysplasia Ikegawa type
A craniodiaphyseal dysplasia characterized by childhood-onset short stature in association with macrocephaly, dolichocephaly, or prominent forehead that has material basis in homozygous or compound heterozygous mutation in the TMEM53 gene on chromosome 1p34.1.
Identifier: DOID:0112340
Synonyms: CTDI; TMEM53-RELATED CRANIOTUBULAR DYSPLASIA
Parent terms: is a autosomal recessive disease; is a craniodiaphyseal dysplasia
